chronic obstructive pulmonary disease
Homo sapiens, Harmonizome dataset GWASdb SNP-Disease Associations

A group of disorders affecting the bronchi and the lung parenchyma. It is characterized by chronic and irreversible obstruction of the airflow. It includes chronic bronchitis and pulmonary emphysema.. A disease of chronic diffuse irreversible airflow obstruction. Subcategories of COPD include CHRONIC BRONCHITIS and PULMONARY EMPHYSEMA.|A chronic and progressive lung disorder characterized by the loss of elasticity of the bronchial tree and the air sacs, destruction of the air sacs wall, thickening of the bronchial wall, and mucous accumulation in the bronchial tree. The pathologic changes result in the disruption of the air flow in the bronchial airways. Signs and symptoms include shortness of breath, wheezing, productive cough, and chest tightness. The two main types of chronic obstructive pulmonary disease are chronic obstructive bronchitis and emphysema. (Experimental Factor Ontology, EFO_0000341)

Link: http://jjwanglab.org/gwasdb/gwasdb2/gwasdb2/go_trait/DOID:3083
Set type: disease
Association: gene-disease associations by manual GWAS curation
Measurement: genetic association by data aggregation from genome-wide association and other genetic association studies

Genes (286):
SCGB1A1 GSTCD AGER THSD4 HTR4 INTS12 MFAP2 RARB CDC123 ATP2C2 TNS1 TMEM254 LRMDA ADGRG6 PTCH1 NUBP2 FAM13A ADAM19 CFDP1 CCDC38 DNER ABCC1 HYKK ANXA11 ZSCAN31
HLA-C SORCS2 ARHGEF38 TTC41P NDUFS4 MAPK10 TLN2 RAB4B SFTPD PSORS1C1 ARMC2 LRP1 SLC39A10 CACNA1I PRKCH IREB2 LOC153910 MECOM FTO MMP15 PPT2 TUSC3 ASB1 WWOX DAAM2
CHRNA3 RNF150 CASC15 CHRNA5 ITGA1 MICB PBX2 CDYL KYAT3 PADI3 ARHGEF17 PLCE1 PPP1R14C MOG ASTN2 FOXO3 ANXA5 NOTCH4 SVEP1 LOC284294 LY6G6D FAM227B DCDC2 SPATA13 MIR99AHG
PCDH15 PTPRD TAF7 SNRPN FGF7 UACA CHD7 FBXO38 COL1A2 RORA CREB5 CALN1 PLXNA4 VPS53 PITPNC1 ADARB1 SLC24A3 PGBD1 P2RX7 DEUP1 JAKMIP3 TRIM71 LOC100506354 CNTN5 PTGS2
RAB5B SEZ6L EYA1 SRP72 RHBDD1 ANK1 SNTG1 ONECUT1 MAST3 ZBTB20 NID2 PDE9A TBCK CDH23 CTNND2 LRRC9 DDR1 IL6R ASXL3 GNGT1 PRKCE AGL SERINC5 HYDIN SEMA7A
ITPR1 KAZN NTM TRIM27 WWTR1 GTF2H4 HERC5 MAP3K13 CNTLN CSMD1 SEPTIN9 KANK1 SYT10 CDK2 GSTO2 MSH5 SUOX SNRPF GSG1L IKZF4 IRF2 TSHZ3 MYT1L ERC2 GNA14
KCNH1 HCN1 CLOCK MLF1 PML FBXO25 PAX3 COL16A1 ACOXL FOXP1 ANKRD22 RARRES1 MIA2 GFM1 MTMR3 GALNT16 ZNF503-AS1 LXN CARINH UST LIPF MYO1D GABRB3 SCNN1B BNC2
STAMBPL1 DLG2 MEAF6 EEPD1 PLAGL1 TAF3 BAALC ATP11A LRRTM4 MTHFD1L PDE1C SLC12A8 UTRN ATXN7L1 YLPM1 TMOD1 ERBB4 SDC2 IL17RA KCNIP4 SIAH3 ZNF322 SGCZ PREP REEP1
RAB3C CYFIP2 CDKAL1 LOC285819 C6orf58 CLEC19A FLJ33534 FOCAD NR2C1 NIPAL4 ST3GAL3 DDX39B LOC644145 IL16 ROPN1 NTNG1 CNTN4 NANP FKBP14 HK1 ARMC1 STMN2 GRK5 STK39 MYO18B
AKAP13 CLIP3 PPFIA2 OTUD3 RAB38 BTN2A1 STON2 OFCC1 ANO2 VWF SHISA9 PPFIBP2 FOXN3 PDE1A SLC66A3 TRPC7 DHX58 PRKCI CIMIP5 ABCB11 UTP20 SYNE2 ADARB2 CBFA2T3 KCNQ4
FMNL2 PAX8 PLCXD2 SLC39A12 SUSD4 ADRB2 CHL1 TRPC3 MTNR1B GNG4 LMX1A TMTC1 SESN1 SOX5 SMAD3 TBC1D1 FKBP5 PPP3R1 AKNAD1 CCDC149 ANGPT1 PADI2 RIPOR2 PDE7B NWD2
NUMB TNFRSF13B CDH13 SLC6A17 ANG BICD1 PRSS3 ASIC2 GRIK2 WNK2 TMEM72-AS1
